Organism: Homo sapiens
Source: ChEA3 tissue library, breast
Content: genes co-expressed with the factor in samples of this tissue

Co-expressed genes (300):
DAB2, FLI1, B2M, GUCY1B1, DAPP1, GIMAP7, IRAG2, MYCT1, SLC9A9, GGTA1P, WIPF1, MPP1, ICAM2, TM6SF1, BIN2, PDZK1IP1, SNAP23, TMEM140, LEPROT, FERMT3, ARHGDIB, DUSP22, NFE2, MEF2C, ARL6IP5,
DNM3, LGALSL, AL078584.1, CNST, MAX, SELP, P2RY12, PLEK, ITGB3, TBXAS1, MAPRE2, MTRNR2L7, CXCR2P1, ENKUR, GRAP2, TAL1, ACRBP, CAVIN2, ALOX12, BANK1, NPL, TNFSF4, MARCHF2, MFNG, LIMS1,
P2RX1, PTCRA, SNRPN, CMTM5, SLFN14, PF4, GFI1B, SUCNR1, PPBPP2, GATA1, RP11-1180F24.1, PSTPIP2, RGS18, RGS10, ARHGAP6, SH3BGRL2, MPIG6B, SNCA, CPNE5, GP1BA, PTP4A2P2, GNG11, WHAMMP2, F13A1, LY6G6F,
PTGS1, MNDA, FRMD3, OST4, GLYATL1P1, CLEC1B, BEND2, AC007906.1, EFHC2, MAP3K7CL, GCSAML, MMRN1, TREML1, TLR5, TUBB1, ZNF271P, KIF28P, SMIM3, HBQ1, THEM5, HEMGN, PRKCB, IL7, RP11-142C4.5, VN1R110P,
RHBDD1, STX7, RUFY1, PIP4K2A, GP6, GP9, ANKRD55, RP11-578F21.9, FYB1, BEX4, PIP4P2, MEIS1, RRM2P3, PIP5K1B, TRIM40, SMIM5, HACD4, SPX, CARD16, NT5C3A, SMOX, LPAR5, PPP1R2P1, AC006116.27, CABP5,
RP3-370M22.8, LSMEM1, LY6G6D, BTK, CCDC175, FAM81B, TLK1, LYPLAL1, HSD17B3, JAM3, C11orf21, MBNL1, CFAP161, ATL1, TSPAN33, ANKDD1B, GNAZ, GNG8, CD84, FCER1G, BMP6, RSU1, MPL, CELF2, RAB37,
N4BP2L1, AC093616.4, MCTP1, ARMC3, MLH3, NAT8B, ZNF438, TRPC2, DDX11L10, NPPA, RAB33A, RGS6, HLA-E, DAMA-236L13.19, PPBP, ACCSL, PXT1, PARVB, CMTM2, TMEM50A, YPEL5, MCEMP1, XXBAC-BPG32J3.20, OR2B6, MORC1,
OR2B2, LAMP5, PTPN18, EGF, NRGN, ARL15, TRIM58, SNN, NT5M, GLYATL1P2, AKIRIN2, TSPAN18, GSAP, PKHD1L1, ZMYND12, RP11-420K14.2, ASS1P1, CCL5, NEXN, AVPR1A, DDX11L9, CLEC12A, CD226, RABGAP1L, CCT6A2P,
GPSM3, NCOA4, MFAP3L, TIPE2, RP11-798K23.5, DOK2, ARHGAP18, FAXDC2, HGD, LIMS3, CRBN, PLEKHA8P1, CTD-3214H19.16, SCFD2, XK, ADD3, LOC100421166, PRKCQ, PRR29, PCGF5, RIOK3, TSC22D1, GPR55, TBC1D15, KIF2A,
AQP10, DMTN, H2AC6, WHAMMP3, BBOF1, CDC42SE2, GAPT, RP11-142C4.4, PRKAR2B, TSPAN2, LIPC, E2F6P4, RAP1B, DDX11L2, GMPR, TRBV7-5, VSIG2, SCGB1C1, XPNPEP1, TRBV5-4, TRIM10, NCBP2L, SAXO6, PAIP2, PF4V1,
PRIMPOL, GAB3, EIF1B, ESAM, TRBV28, FAM30B, ADGRE1, NIPSNAP3B, FKBP1B, ZEB2, AGBL5, P2RY1, CTD-3092A11.1, GPR18, PDE6H, PDE5A, HTR2A, GSTA6P, SKAP2, MOB1B, SPANXN4, RPL23AP49, RP11-632K20.2, MFSD2B, GAS2,
BET1, LRRC32, PGRMC1, TRAPPC3L, GP5, ILK, NCF4, STON2, MMD, ZNF542P, PROS1, TTC33, PADI4, CETP, SCGB1C2, TPST2, FO538757.2, TPP1, MYOM1, MFSD1, TP53TG3D, ABO, MYZAP, RP5-1055C14.6, LAT

Transcription factor: IRF2 (interferon regulatory factor 2)
